GO term: response to heat
Species: Homo sapiens
Database: Gene Ontology annotations
Description: Any process that results in a change in state or activity of a cell or an organism (in terms of movement, secretion, enzyme production, gene expression, etc.) as a result of a heat stimulus, a temperature stimulus above the optimal temperature for that organism.
Identifier: GO:0009408
Parent terms: is a response to stress; is a response to temperature stimulus
Child terms with annotated genes: heat acclimation (5); cellular response to heat (49)
Aspect: biological process
Evidence codes: IBA biological aspect of ancestor; IDA direct assay; IEA electronic annotation; IMP mutant phenotype; ISS sequence or structural similarity; NAS non-traceable author statement; TAS traceable author statement

Genes annotated directly (20):
- AKT1 (AKT serine/threonine kinase 1): involved in, TAS PMID:10958679; IEA
- CRNN (cornulin): involved in, IDA PMID:11606197
- DNAJB4 (DnaJ heat shock protein family (Hsp40) member B4): involved in, TAS PMID:9546042
- EIF2B1 (eukaryotic translation initiation factor 2B subunit alpha): involved in, TAS PMID:12499492; ISS
- EIF2B2 (eukaryotic translation initiation factor 2B subunit beta): involved in, TAS PMID:12499492; ISS
- EIF2B3 (eukaryotic translation initiation factor 2B subunit gamma): involved in, TAS PMID:12499492; ISS
- EIF2B4 (eukaryotic translation initiation factor 2B subunit delta): involved in, TAS PMID:12499492; ISS
- EIF2B5 (eukaryotic translation initiation factor 2B subunit epsilon): involved in, TAS PMID:12499492; IMP PMID:15723074; ISS; IEA
- GCLC (glutamate-cysteine ligase catalytic subunit): involved in, IDA PMID:8104187
- HSP90AA1 (heat shock protein 90 alpha family class A member 1): involved in, ISS
- HSPA2 (heat shock protein family A (Hsp70) member 2): involved in, ISS
- IGF1 (insulin like growth factor 1): involved in, IDA PMID:11404306
- MAP2K7 (mitogen-activated protein kinase kinase 7): involved in, IDA PMID:9535930
- MICA (MHC class I polypeptide-related sequence A): involved in, IDA PMID:8901601; IEA
- MICB (MHC class I polypeptide-related sequence B): involved in, IDA PMID:9497295; IEA
- NMI (N-myc and STAT interactor): involved in, IDA PMID:25088258
- NOS1 (nitric oxide synthase 1): involved in, IDA PMID:18048451
- NOS3 (nitric oxide synthase 3): involved in, NAS PMID:18048451
- PSIP1 (PC4 and SRSF1 interacting protein 1): involved in, ISS; IEA
- SOD1 (superoxide dismutase 1): involved in, ISS

Genes annotated directly: involved in, IBA (5):
CRYAB, CRYAA, HSPB6, HSPB2, HSPB1

Genes annotated directly: involved in, IEA (8):
DNAJA4 DNAJA3 DNAJA2 TRPM2 MTOR SCN11A DNAJA1 LRP11

Further genes annotated to more specific terms (46):
- ANO1 (anoctamin 1)
- ATXN3 (ataxin 3)
- BAG3 (BAG cochaperone 3)
- CLPB (ClpB family mitochondrial disaggregase)
- CXCL10 (C-X-C motif chemokine ligand 10)
- DAXX (death domain associated protein)
- DHX36 (DEAH-box helicase 36)
- DNAJB1 (DnaJ heat shock protein family (Hsp40) member B1)
- EEF1D (eukaryotic translation elongation factor 1 delta)
- EIF2S1 (eukaryotic translation initiation factor 2 subunit alpha)
- FGF1 (fibroblast growth factor 1)
- HDAC6 (histone deacetylase 6)
- HIKESHI (heat shock protein nuclear import factor hikeshi)
- HMOX1 (heme oxygenase 1)
- HSBP1 (heat shock factor binding protein 1)
- HSBP1L1 (heat shock factor binding protein 1 like 1)
- HSF1 (heat shock transcription factor 1)
- HSP90AA2P (heat shock protein 90 alpha family class A member 2, pseudogene)
- HSP90AB1 (heat shock protein 90 alpha family class B member 1)
- HSP90AB2P (heat shock protein 90 alpha family class B member 2, pseudogene)
- HSP90AB3P (heat shock protein 90 alpha family class B member 3, pseudogene)
- HSP90AB4P (heat shock protein 90 alpha family class B member 4, pseudogene)
- HSPA1A (heat shock protein family A (Hsp70) member 1A)
- HSPA1B (heat shock protein family A (Hsp70) member 1B)
- HSPA6 (heat shock protein family A (Hsp70) member 6)
- HTRA2 (HtrA serine peptidase 2)
- IER5 (immediate early response 5)
- IL1A (interleukin 1 alpha)
- IRAK1 (interleukin 1 receptor associated kinase 1)
- LYN (LYN proto-oncogene, Src family tyrosine kinase)
- MAPT (microtubule associated protein tau)
- NUP160 (nucleoporin 160)
- PDCD6 (programmed cell death 6)
- PRKACA (protein kinase cAMP-activated catalytic subunit alpha)
- RBBP7 (RB binding protein 7, chromatin remodeling factor)
- SLU7 (spliceosome associated SLU7)
- STUB1 (STIP1 homology and U-box containing protein 1)
- SUMO1 (small ubiquitin like modifier 1)
- TCIM (transcriptional and immune response regulator)
- THBS1 (thrombospondin 1)
- TPR (translocated promoter region, nuclear basket protein)
- TRPA1 (transient receptor potential cation channel subfamily A member 1)
- TRPV1 (transient receptor potential cation channel subfamily V member 1)
- TRPV4 (transient receptor potential cation channel subfamily V member 4)
- VCP (valosin containing protein)
- YWHAE (tyrosine 3-monooxygenase/tryptophan 5-monooxygenase activation protein epsilon)
